Compounds and their targets, Probes & Drugs
Organism: Homo sapiens

PD081259: CHEK1 (biochemical pActivity 7.92); KCNH2 (cellular pActivity 5.08)
PD083996: CHEK1 (biochemical pActivity 7.96); CDK2AP1 (biochemical pActivity 5.25)
PD083418: CHEK1 (biochemical pActivity 8.0); CDK2AP1 (biochemical pActivity 4.57)
PD080953: CHEK1 (biochemical pActivity 8.0); CDK2AP1 (biochemical pActivity 5.26)
PD081492: CHEK1 (biochemical pActivity 8.0); CDK2AP1 (biochemical pActivity 5.32)
PD082763: CHEK1 (biochemical pActivity 8.0); CDK2AP1 (biochemical pActivity 5.43)
PD083913: CHEK1 (biochemical pActivity 8.0); KCNH2 (cellular pActivity 5.12)
PD005358: CHEK1 (biochemical pActivity 8.05)
PD083815: CHEK1 (biochemical pActivity 8.05); CDK2AP1 (biochemical pActivity 5.48)
PD005355: CHEK1 (biochemical pActivity 8.07)
PD082424: CHEK1 (biochemical pActivity 8.12); KCNH2 (cellular pActivity 5.17)
PD129601: CHEK1 (biochemical pActivity 8.2)
PD134645: CHEK1 (biochemical pActivity 8.22; cellular pActivity 8.1)
PD-321852: CHEK1 (biochemical pActivity 8.3); WEE1 (biochemical pActivity 6.96)
PD082915: CHEK1 (biochemical pActivity 8.34); KCNH2 (cellular pActivity 5.24)
PD083078: CHEK1 (biochemical pActivity 8.46); KCNH2 (cellular pActivity 5.34)
PD084272: CHEK1 (biochemical pActivity 8.51); KCNH2 (cellular pActivity 4.88)
PD081153: CHEK1 (biochemical pActivity 8.59); CDK7 (biochemical pActivity 7.24)
PD082889: CHEK1 (biochemical pActivity 8.59); KCNH2 (cellular pActivity 5.47)
PD085280: CHEK1 (biochemical pActivity 8.78); KCNH2 (cellular pActivity 5.6)
PD082079: CHEK1 (biochemical pActivity 9.07); KCNH2 (cellular pActivity 5.28)
PD070261: CHEK1 (biochemical pActivity 9.42; cellular pActivity 7.22)
CHIR-124: CHEK1 (biochemical pActivity 9.49; cellular pActivity 9.52)
PD005452: CHEK1 (biochemical pActivity 9.52); CDK7 (biochemical pActivity 7.25)
PD082446: CHEK1 (biochemical pActivity 9.96); CDK7 (biochemical pActivity 6.52)
CHK1-IN-3: CHEK1 (cellular pActivity 9.4)
PD005667: CHEK1 (inhibitor)
GDC-0425: CHEK1 (inhibitor, modulator; drug target)
PD005585: CHEK1 (inhibitor; biochemical pActivity 4.64)
CHIR-124: CHEK1 (inhibitor; biochemical pActivity 9.49)
PF-00477736: CHEK1 (inhibitor; drug target)
PD083550: CHEK2 (biochemical pActivity 4.77); CHEK1 (biochemical pActivity 7.66)
PD083121: CHEK2 (biochemical pActivity 5.18); CHEK1 (biochemical pActivity 7.77)
PD179978: CHEK2 (biochemical pActivity 5.62)
PD182651: CHEK2 (biochemical pActivity 5.82)
VRX0466617: CHEK2 (biochemical pActivity 6.85)
PD080744: CHEK2 (biochemical pActivity 7.22); CHEK1 (biochemical pActivity 6.0)
PF-477736: CHEK2 (inhibitor; biochemical pActivity 7.33); CHEK1 (inhibitor; biochemical pActivity 9.31)
CCT241533: CHEK2 (inhibitor; biochemical pActivity 8.52); CHEK1 (inhibitor; biochemical pActivity 6.72)
CHI3L1-IN-2: CHI3L1 (cellular pActivity 7.27)
